# SMN-Gemin2 complex

Organism: Drosophila melanogaster
Source: Gene Ontology annotations
Aspect: cellular component
Evidence codes: IDA direct assay

A protein complex that contains the survival motor neuron (SMN) protein and Gemin2; may form the stable core of the larger SMN complex.

Genes annotated directly (2):
- Smn (survival motor neuron): part of, IDA PMID:18621711
- Gem2 (Gemin 2): part of, IDA PMID:18621711

Identifier: GO:0034718
Parent terms: is a RNA polymerase II transcription regulator complex; is a Sm-like protein family complex
